DLX2 (Homo sapiens): relations recorded in MSigDB transcription factor motif sets

DLX2 has its expression controlled by ARNT; FOXJ2; FOXO3; FOXO4; MAX; MYB; MYC; NR3C1; ONECUT1; PGR; POU2F1; RUNX2; SREBF1; TCF3; VSX1; ZHX2.